mRNA N6-methyladenosine dioxygenase activity
Mus musculus, Gene Ontology annotations

Catalysis of the oxidative demethylation of N6-methyladenosine RNA, with concomitant decarboxylation of 2-oxoglutarate and releases oxidized methyl group on N6-methyladenosine as formaldehyde.

Identifier: GO:1990931
Synonyms: mRNA N(6)-methyladenine demethylase; mRNA N(6)-methyladenosine dioxygenase activity
Parent terms: is a oxidative RNA demethylase activity
Aspect: molecular function
Evidence codes: IBA biological aspect of ancestor; IEA electronic annotation; IMP mutant phenotype; ISO sequence orthology; ISS sequence or structural similarity

Genes annotated directly (4):
- Mettl4 (methyltransferase 4, N6-adenosine): contributes to, ISO
- Fto (FTO alpha-ketoglutarate dependent dioxygenase): enables, IEA; ISS; IBA; ISO
- Alkbh5 (alkB homolog 5, RNA demethylase): enables, IMP PMID:29279410; IMP (has input Notch2; has input Jag1; part of gamma-delta T cell proliferation) PMID:35939687; IMP (has input Ccl28; part of mRNA destabilization) PMID:36859428; IEA; 3 more
- Mettl3 (methyltransferase 3, N6-adenosine-methyltransferase complex catalytic subunit): contributes to, ISO
